Gene group: Beat family (BEAT)
Species: Drosophila melanogaster
Database: FlyBase gene groups
Identifier: FBgg0000596
Parent terms: subgroup of Transmembrane receptors (TM-R)

Members (14):
beat-Ia, beat-Ib, beat-Ic, beat-IIa, beat-IIb, beat-IIIa, beat-IIIb, beat-IIIc, beat-IV, beat-Va, beat-Vb, beat-Vc, beat-VI, beat-VII
